squalene
Homo sapiens, DSigDB

Evidence: text mining of abstracts

Genes named with it (4):
- OPTN (optineurin): PMID 20680571, 23811220, 24287649, 19626588, 22815786, 22815786
- LSS (lanosterol synthase): PMID 21811565, 19549106, 20557911, 23022663, 23022663
- GYPE (glycophorin E (MNS blood group)): PMID 23229144, 23676912, 22241476, 22313428, 23627178, 24625633
- HFE (homeostatic iron regulator): PMID 23013491, 21356516, 24026934, 23065254, 22964455, 24119181
